GO term: regulation of seed germination
Species: Arabidopsis thaliana
Database: Gene Ontology annotations
Description: Any process that modulates the frequency, rate or extent of seed germination.
Identifier: GO:0010029
Parent terms: is a regulation of seedling development
Regulates: regulates seed germination
Child terms with annotated genes: positive regulation of seed germination (22); negative regulation of seed germination (26)
Aspect: biological process
Evidence codes: IBA biological aspect of ancestor; IDA direct assay; IEA electronic annotation; IEP expression pattern; IGI genetic interaction; IMP mutant phenotype; TAS traceable author statement

Genes annotated directly (61):
- A/N-InvC (Plant neutral invertase family protein): acts upstream of or within, IMP PMID:23135328
- ACBP1 (acyl-CoA binding protein 1): acts upstream of or within, IMP PMID:23448237
- ARP1 (RNA-binding (RRM/RBD/RNP motifs) family protein): acts upstream of or within, IMP PMID:23040517
- AT1G11780 (oxidoreductase, 2OG-Fe(II) oxygenase family protein): involved in, IMP PMID:38432357
- AT1G23250 (Caleosin-related family protein): acts upstream of or within, IMP PMID:36334585
- AT2G43230 (Protein kinase superfamily protein): acts upstream of or within, IMP PMID:30967269
- AT2G47790 (Transducin/WD40 repeat-like superfamily protein): acts upstream of or within, IMP PMID:24467952
- AT3G03030 (F-box/RNI-like superfamily protein): involved in, IGI with AT3G03030, AT3G58820, AT3G59000 PMID:40439299
- AT3G16740 (F-box and associated interaction domains-containing protein): acts upstream of or within, IMP PMID:27612866
- AT3G27490 (Cysteine/Histidine-rich C1 domain family protein): acts upstream of or within, IMP PMID:26611158
- AT3G55680 (Plant invertase/pectin methylesterase inhibitor superfamily protein): involved in, IBA
- AT3G58820 (F-box/RNI-like superfamily protein): involved in, IGI with AT3G03030, AT3G58820, AT3G59000 PMID:40439299
- AT3G59000 (F-box/RNI-like superfamily protein): involved in, IGI with AT3G03030, AT3G58820, AT3G59000 PMID:40439299
- AT4G28300 (formin-like protein (DUF1421)): involved in, IMP PMID:34233164
- AT5G01780 (2-oxoglutarate-dependent dioxygenase family protein): involved in, IMP PMID:38432357
- AT5G11310 (Pentatricopeptide repeat (PPR) superfamily protein): acts upstream of or within, IMP PMID:25005137
- AT5G13200 (GRAM domain family protein): acts upstream of or within, IMP PMID:24767125 | involved in, IBA
- ATE1: acts upstream of or within, IGI with ATE2 PMID:19255443
- ATE2 (arginine-tRNA protein transferase 2): acts upstream of or within, IGI with ATE1 PMID:19255443
- ATML1 (Homeobox-leucine zipper family protein / lipid-binding START domain-containing protein): involved in, IEP PMID:24989044
- BRIZ1 (zinc finger (ubiquitin-hydrolase) domain-containing protein): acts upstream of or within, IMP PMID:20810661
- BRIZ2 (zinc finger (C3HC4-type RING finger) family protein): acts upstream of or within, IMP PMID:20810661
- CGA1 (cytokinin-responsive gata factor 1): involved in, IMP PMID:20844019; IMP PMID:22102866
- DRT111 (D111/G-patch domain-containing protein): involved in, IMP PMID:32123040
- EDL3 (EID1-like 3): acts upstream of or within, IMP PMID:21831845
- ERD10 (Dehydrin family protein): acts upstream of or within, IMP PMID:20054552 | involved in, IMP PMID:20054552
- FHY1: involved in, IMP PMID:25071219
- GAI (GRAS family transcription factor family protein): involved in, IEP PMID:24989044
- GNC (GATA type zinc finger transcription factor family protein): involved in, IMP PMID:20844019; IMP PMID:22102866
- HK2 (histidine kinase 2): acts upstream of or within, IMP PMID:16361392 | involved in, IBA; IEA
- HK3 (histidine kinase 3): acts upstream of or within, IMP PMID:16361392 | involved in, IBA; IEA
- IDD1 (C2H2-like zinc finger protein): acts upstream of or within, IMP PMID:21571950
- KCO1 (Outward rectifying potassium channel protein): acts upstream of or within, IMP PMID:17563365
- LIP1: involved in, IEP PMID:24989044
- MAPKKK19 (mitogen-activated protein kinase kinase kinase 19): acts upstream of or within, IGI with MAPKKK20, MAPKKK21, MAPKKK19 PMID:38968100
- MAPKKK20 (mitogen-activated protein kinase kinase kinase 20): acts upstream of or within, IGI with MAPKKK20, MAPKKK21, MAPKKK19 PMID:38968100
- MAPKKK21 (mitogen-activated protein kinase kinase kinase 21): acts upstream of or within, IGI with MAPKKK20, MAPKKK21, MAPKKK19 PMID:38968100
- NAC6 (NAC domain containing protein 6): involved in, IMP PMID:20113437
- NF-YC3 (nuclear factor Y, subunit C3): acts upstream of or within, IGI with NF-YC9, NF-YC4 PMID:27624486
- NF-YC4 (nuclear factor Y, subunit C4): acts upstream of or within, IGI with NF-YC9, NF-YC3 PMID:27624486
- NF-YC9 (nuclear factor Y, subunit C9): acts upstream of or within, IGI with NF-YC3, NF-YC4 PMID:27624486
- PDF2: involved in, IEP PMID:24989044
- PHYB (phytochrome B): acts upstream of or within, IMP PMID:17010113
- PIL5 (phytochrome interacting factor 3-like 5): acts upstream of or within, TAS PMID:16359394
- PMEI5 (Plant invertase/pectin methylesterase inhibitor superfamily protein): involved in, IMP PMID:23129203; IBA
- PMI1 (plastid movement impaired1): involved in, IMP PMID:25154696
- PRT6 (proteolysis 6): acts upstream of or within, IMP PMID:19255443
- PSRP2 (RNA-binding (RRM/RBD/RNP motifs) family protein): involved in, IMP PMID:24220572
- PUB18 (plant U-box 18): acts upstream of or within, IGI with PUB19 PMID:21815976 | involved in, IEA
- PUB19 (ARM repeat superfamily protein): acts upstream of or within, IGI with PUB18 PMID:21815976 | involved in, IEA
- PXMT1 (S-adenosyl-L-methionine-dependent methyltransferases superfamily protein): involved in, IMP PMID:26768601
- RGA1 (GRAS family transcription factor family protein): involved in, IEP PMID:24989044
- RGL2 (RGA-like 2): involved in, IEP PMID:24989044
- RPN10 (regulatory particle non-ATPase 10): acts upstream of or within, IMP PMID:12671091
- SAUR36 (SAUR-like auxin-responsive protein family): involved in, IDA PMID:23503980
- SNRK2.2 (SNF1-related protein kinase 2.2): acts upstream of or within, IGI with SNRK2.3 PMID:18941053
- SNRK2.3 (sucrose nonfermenting 1(SNF1)-related protein kinase 2.3): acts upstream of or within, IGI with SNRK2.2 PMID:18941053
- TAG1 (membrane bound O-acyl transferase (MBOAT) family protein): acts upstream of or within, IMP PMID:10580283
- TCP14 (TEOSINTE BRANCHED, cycloidea and PCF (TCP) 14): acts upstream of or within, IEP PMID:17953649
- VDAC3 (voltage dependent anion channel 3): acts upstream of or within, IMP PMID:21406623
- WOL (CHASE domain containing histidine kinase protein): acts upstream of or within, IMP PMID:16361392 | involved in, IBA; IEA

Shown not to apply (2):
- GAI : involved in, IGI with RGA1 PMID:11606552; IMP PMID:11606552
- RGA1 : involved in, IGI with GAI PMID:11606552; IMP PMID:11606552

Further genes annotated to more specific terms (43):
AAE3 ABCD1 ABI5 ACO2 ADAP ARIA AT1G22190 AT1G36060 AT1G55660 AT2G15300 AT2G23070 AT3G02860 AT4G20350 AT4G34220 AT4G35160 AT5G06550 AT5G47550 AT5G63080 bHLH34 DAG2 DSEL E12A11 ELIP1 ELIP2 ERDL6
HAI2 HDA9 HSC70-1 HSP81-2 IMB1 LEP MAX2 MCT1 NSI PELPK1 PME3 SGT1B SOM SPT TAP46 UGT71C5 UGT74F2 UNE10
